3'-5'-DNA exonuclease activity
Mus musculus, Gene Ontology annotations

Catalysis of the sequential cleavage of mononucleotides from a free 3' terminus of a DNA molecule.

Identifier: GO:0008296
Synonyms: 3'-5' exodeoxyribonuclease activity; 3'-5'-exodeoxyribonuclease activity
Parent terms: is a 3'-5' exonuclease activity; is a DNA exonuclease activity, producing 5'-phosphomonoesters
Child terms with annotated genes: single-stranded DNA 3'-5' DNA exonuclease activity (6); double-stranded DNA 3'-5' DNA exonuclease activity (5)
Aspect: molecular function
Evidence codes: IBA biological aspect of ancestor; IDA direct assay; IEA electronic annotation; ISO sequence orthology; ISS sequence or structural similarity; NAS non-traceable author statement

Genes annotated directly (8):
- Rad9a (RAD9 checkpoint clamp component A): enables, IEA; ISO
- Trex1 (three prime repair exonuclease 1): enables, IDA PMID:11279105; ISS; IBA; IEA; 1 more
- Apex1 (apurinic/apyrimidinic endonuclease 1): enables, IEA; ISO
- Mre11a (MRE11A homolog A, double strand break repair nuclease): enables, IEA; ISO
- Nme1 (NME/NM23 nucleoside diphosphate kinase 1): enables, ISS (occurs in nucleus); IEA; ISO
- Trex2 (three prime repair exonuclease 2): enables, ISS; IBA; IEA; ISO
- Pold1 (polymerase (DNA directed), delta 1, catalytic subunit): enables, IBA
- Tatdn1 (TatD DNase domain containing 1): enables, ISS; IBA; IEA; ISO

Genes annotated directly: enables, ISS; IEA; ISO (5):
Rexo2 Nme7 Nme8 Exd2 Nme5

Complexes and other annotated entities (2):
- MRN double-strand break repair complex: enables, NAS PMID:31147924
- BRCA1-C complex: enables, NAS PMID:29709199

Further genes annotated to more specific terms (6):
- Isg20 (interferon-stimulated protein)
- Tatdn3 (TatD DNase domain containing 3)
- Pole (polymerase (DNA directed), epsilon)
- Apex2 (apurinic/apyrimidinic endonuclease 2)
- Polg (polymerase (DNA directed), gamma)
- Meiob (meiosis specific with OB domains)
